iModulon: Lrp iModulon
Species: Escherichia coli K-12 MG1655
Database: iModulonDB, dataset precise278
Regulator: Lrp
Function: Amino acid and peptide transport
Category: Amino Acid and Nucleotide Biosynthesis
Overlap with the known regulon: precision 86%, recall 16%
Method: independent component analysis of an RNA expression compendium
Expression variance explained: 0.00%

Member genes:
- ilvI (b0077): acetolactate synthase/acetohydroxybutanoate synthase, catalytic subunit [Coenzyme transport and metabolism]
- ilvH (b0078): acetolactate synthase/acetohydroxybutanoate synthase, regulatory subunit [Amino acid transport and metabolism]
- ddlA (b0381): D-alanine--D-alanine ligase A [Nucleotide transport and metabolism]
- dadA (b1189): D-amino acid dehydrogenase [Amino acid transport and metabolism]
- dadX (b1190): alanine racemase 2 [Amino acid transport and metabolism]
- oppA (b1243): oligopeptide ABC transporter periplasmic binding protein [Amino acid transport and metabolism]
- oppB (b1244): murein tripeptide ABC transporter/oligopeptide ABC transporter inner membrane subunit OppB [Amino acid transport and metabolism]
- oppC (b1245): murein tripeptide ABC transporter/oligopeptide ABC transporter inner membrane subunit OppC [Amino acid transport and metabolism]
- oppD (b1246): murein tripeptide ABC transporter/oligopeptide ABC transporter ATP binding subunit OppD [Inorganic ion transport and metabolism]
- oppF (b1247): murein tripeptide ABC transporter/oligopeptide ABC transporter ATP binding subunit OppF [Inorganic ion transport and metabolism]
- ydeE (b1534): dipeptide exporter [Amino acid transport and metabolism]
- ydgI (b1605): putative arginine:ornithine antiporter [Amino acid transport and metabolism]
- dtpA (b1634): dipeptide/tripeptide:H(+) symporter DtpA [Intracellular trafficking, secretion, and vesicular transport]
- leuE (b1798): leucine exporter [Amino acid transport and metabolism]
- sdaA (b1814): L-serine deaminase I [Amino acid transport and metabolism]
- eco (b2209): serine protease inhibitor ecotin [Cell wall/membrane/envelope biogenesis]
- stpA (b2669): DNA-binding transcriptional repressor StpA with RNA chaperone activity [Transcription]
- alaE (b2670): L-alanine exporter [Intracellular trafficking, secretion, and vesicular transport]
- sdaC (b2796): serine:H(+) symporter SdaC [Amino acid transport and metabolism]
- sdaB (b2797): L-serine deaminase II [Amino acid transport and metabolism]
- yqeG (b2845): putative transporter YqeG [Amino acid transport and metabolism]
- sstT (b3089): serine/threonine:Na(+) symporter [Amino acid transport and metabolism]
- livF (b3454): branched chain amino acid/phenylalanine ABC transporter ATP binding subunit LivF [Inorganic ion transport and metabolism]
- livG (b3455): branched chain amino acid/phenylalanine ABC transporter ATP binding subunit LivG [Inorganic ion transport and metabolism]
- livM (b3456): branched chain amino acid/phenylalanine ABC transporter membrane subunit LivM [Inorganic ion transport and metabolism]
- livH (b3457): branched chain amino acid/phenylalanine ABC transporter membrane subunit LivH [Amino acid transport and metabolism]
- livK (b3458): L-leucine/L-phenylalanine ABC transporter periplasmic binding protein [Amino acid transport and metabolism]
- livJ (b3460): branched chain amino acid/phenylalanine ABC transporter periplasmic binding protein [Amino acid transport and metabolism]
- dtpB (b3496): dipeptide/tripeptide:H(+) symporter DtpB [Intracellular trafficking, secretion, and vesicular transport]
- yhjE (b3523): putative transporter YhjE [Inorganic ion transport and metabolism]
- tdh (b3616): threonine dehydrogenase [Amino acid transport and metabolism]
- kbl (b3617): 2-amino-3-ketobutyrate CoA ligase [Coenzyme transport and metabolism]
- emrD (b3673): multidrug efflux pump EmrD [Amino acid transport and metabolism]
- ilvC (b3774): ketol-acid reductoisomerase (NADP(+)) [Amino acid transport and metabolism]
- metE (b3829): cobalamin-independent homocysteine transmethylase [Amino acid transport and metabolism]
- yjbJ (b4045): putative stress response protein [Function unknown]
- lysU (b4129): lysine--tRNA ligase/Ap4A synthetase/Ap3A synthetase [Translation, ribosomal structure and biogenesis]
